Neurocutaneous Syndromes
Homo sapiens, Rat Genome Database disease ontology annotations

A group of disorders characterized by ectodermal-based malformations and neoplastic growths in the skin, nervous system, and other organs.

Identifier: DOID:9001734
Synonyms: Neurocutaneous Disorder; Neurocutaneous Disorders; Neurocutaneous Syndrome; Neuroectodermal Dysplasia Syndrome; Neuroectodermal Dysplasia Syndromes; Phacomatoses
Parent terms: is a ectodermal dysplasia; is a syndrome; is a nervous system disease
Child terms with annotated genes: CEDNIK syndrome (2); linear nevus sebaceous syndrome (4); Sturge-Weber syndrome (6); CHIME syndrome (1); ataxia telangiectasia (16); tuberous sclerosis (11); von Hippel-Lindau disease (7); neurofibromatosis (22); PHACE Association (1); Neurocutaneous Melanosis (1); Encephalocraniocutaneous Lipomatosis (1)
Evidence codes: EXP inferred from experiment; IAGP association of genotype and phenotype

Genes annotated directly (4):
- ALDH18A1 (aldehyde dehydrogenase 18 family member A1): IAGP PMID:18478038
- MRE11 (MRE11 double strand break repair nuclease): IAGP PMID:15574463
- NF1 (neurofibromin 1): IAGP from ClinVar PMID:12522551
- RHOA (ras homolog family member A): EXP from CTD PMID:31570889

Further genes annotated to more specific terms (64):
- BMP4 (bone morphogenetic protein 4)
- BAK1 (BCL2 antagonist/killer 1)
- RNF135 (ring finger protein 135)
- PIK3CA (phosphatidylinositol-4,5-bisphosphate 3-kinase catalytic subunit alpha)
- NRAS (NRAS proto-oncogene, GTPase)
- LOC111811965
- SLC19A3 (solute carrier family 19 member 3)
- FLNA (filamin A)
- KRAS (KRas proto-oncogene, GTPase)
- TLK2 (tousled like kinase 2)
- HRAS (HRas proto-oncogene, GTPase)
- C11orf65 (chromosome 11 open reading frame 65)
- SNAP29 (synaptosome associated protein 29)
- TGFBR2 (transforming growth factor beta receptor 2)
- TSC2 (TSC complex subunit 2)
- BRAF (B-Raf proto-oncogene, serine/threonine kinase)
- TMTC4 (transmembrane O-mannosyltransferase targeting cadherins 4)
- GNAQ (G protein subunit alpha q)
- LZTR1 (leucine zipper like post translational regulator 1)
- ARID1B (AT-rich interaction domain 1B)
- FN1 (fibronectin 1)
- FGFR1 (fibroblast growth factor receptor 1)
- CCND1 (cyclin D1)
- PIK3R5 (phosphoinositide-3-kinase regulatory subunit 5)
- BIK (BCL2 interacting killer)
- IL6 (interleukin 6)
- EIF4EBP1 (eukaryotic translation initiation factor 4E binding protein 1)
- MMP9 (matrix metallopeptidase 9)
- DCAF8 (DDB1 and CUL4 associated factor 8)
- BRPF1 (bromodomain and PHD finger containing 1)
- HDAC4 (histone deacetylase 4)
- ATM (ATM serine/threonine kinase)
- EPAS1 (endothelial PAS domain protein 1)
- MSH6 (mutS homolog 6)
- NF2 (NF2, moesin-ezrin-radixin like (MERLIN) tumor suppressor)
- EXT1 (exostosin glycosyltransferase 1)
- PIGL (phosphatidylinositol glycan anchor biosynthesis class L)
- PNKP (polynucleotide kinase 3'-phosphatase)
- SLC18A1 (solute carrier family 18 member A1)
- VHL (von Hippel-Lindau tumor suppressor)
- MMP3 (matrix metallopeptidase 3)
- RORA (RAR related orphan receptor A)
- CFTR (CF transmembrane conductance regulator)
- IFNG (interferon gamma)
- LRSAM1 (leucine rich repeat and sterile alpha motif containing 1)
- MMP2 (matrix metallopeptidase 2)
- GABBR1 (gamma-aminobutyric acid type B receptor subunit 1)
- TSC1 (TSC complex subunit 1)
- PTPN11 (protein tyrosine phosphatase non-receptor type 11)
- PI4KA (phosphatidylinositol 4-kinase alpha)
- SMARCE1 (SWI/SNF related BAF chromatin remodeling complex subunit E1)
- BGLAP (bone gamma-carboxyglutamate protein)
- MAP2K2 (mitogen-activated protein kinase kinase 2)
- ROBO3 (roundabout guidance receptor 3)
- VEGFA (vascular endothelial growth factor A)
- IL2 (interleukin 2)
- SPRED1 (sprouty related EVH1 domain containing 1)
- RASA1 (RAS p21 protein activator 1)
- NOTCH1 (notch receptor 1)
- PCNA (proliferating cell nuclear antigen)
- SMARCB1 (SWI/SNF related BAF chromatin remodeling complex subunit B1)
- BAX (BCL2 associated X, apoptosis regulator)
- ADA2 (adenosine deaminase 2)
- TUBA8 (tubulin alpha 8)
